Organism: Mus musculus
Source: Gene Ontology annotations
Aspect: biological process
Evidence codes: IBA biological aspect of ancestor; IDA direct assay; IEA electronic annotation; ISO sequence orthology; ISS sequence or structural similarity

Genes annotated directly (6):
- Prpf39 (pre-mRNA processing factor 39): involved in, IBA
- Psip1 (PC4 and SFRS1 interacting protein 1): involved in, ISS; IEA; ISO
- Sfswap (splicing factor SWAP): acts upstream of or within, IDA PMID:8940107 | involved in, IBA
- Snrpc (U1 small nuclear ribonucleoprotein C): involved in, IEA; IBA
- Srsf1 (serine and arginine-rich splicing factor 1): involved in, ISS; IEA; ISO
- Srsf12 (serine and arginine-rich splicing factor 12): involved in, IEA; ISO

Genes annotated directly: involved in, IEA (194):
Gm22031, Gm22042, Gm22043, Gm22054, Gm22082, Gm22105, Gm22126, Gm22145, Gm22155, Gm22177, Gm22220, Gm22248, Gm22283, Gm22350, Gm22361, Gm22456, Gm22472, Gm22507, Gm22513, Gm22534, Gm22656, Gm22658, Gm22713, Gm22738, Gm22739,
Gm22741, Gm22809, Gm22810, Gm22826, Gm22847, Gm22866, Gm22868, Gm22945, Gm22978, Gm22979, Gm23000, Gm23021, Gm23031, Gm23039, Gm23040, Gm23050, Gm23054, Gm23099, Gm23100, Gm23101, Gm23109, Gm23226, Gm23230, Gm23238, Gm23239,
Gm23240, Gm23249, Gm23294, Gm23303, Gm23322, Gm23330, Gm23336, Gm23376, Gm23405, Gm23435, Gm23441, Gm23447, Gm23458, Gm23464, Gm23467, Gm23470, Gm23485, Gm23494, Gm23497, Gm23509, Gm23510, Gm23511, Gm23518, Gm23540, Gm23664,
Gm23680, Gm23686, Gm23692, Gm23727, Gm23735, Gm23737, Gm23738, Gm23741, Gm23796, Gm23838, Gm23845, Gm23850, Gm23879, Gm23895, Gm23928, Gm23972, Gm23980, Gm24004, Gm24030, Gm24032, Gm24036, Gm24038, Gm24041, Gm24046, Gm24056,
Gm24136, Gm24145, Gm24152, Gm24192, Gm24200, Gm24251, Gm24274, Gm24291, Gm24305, Gm24405, Gm24409, Gm24446, Gm24524, Gm24526, Gm24547, Gm24621, Gm24622, Gm24624, Gm24626, Gm24671, Gm24691, Gm24725, Gm24788, Gm24831, Gm24833,
Gm24890, Gm24922, Gm24924, Gm24929, Gm24940, Gm24977, Gm25004, Gm25005, Gm25097, Gm25115, Gm25124, Gm25130, Gm25134, Gm25140, Gm25184, Gm25189, Gm25201, Gm25260, Gm25280, Gm25308, Gm25309, Gm25338, Gm25411, Gm25421, Gm25481,
Gm25489, Gm25513, Gm25514, Gm25515, Gm25541, Gm25542, Gm25581, Gm25587, Gm25589, Gm25627, Gm25630, Gm25650, Gm25682, Gm25699, Gm25704, Gm25721, Gm25728, Gm25730, Gm25785, Gm25796, Gm25818, Gm25831, Gm25926, Gm25938, Gm26007,
Gm26044, Gm26046, Gm26057, Gm26110, Gm26121, Gm26126, Gm26146, Gm26150, Gm26244, Gm26249, Gm26263, Gm26264, Gm26312, Gm26357, Gm26361, Gm26442, Gm26473, Gm26505, Rnu11

GO term: mRNA 5'-splice site recognition
Recognition of the intron 5'-splice site by components of the assembling spliceosome.
Identifier: GO:0000395
Synonyms: nuclear mRNA 5' splice site recognition; nuclear mRNA 5'-splice site recognition
Parent terms: is a mRNA splice site recognition; part of mRNA cis splicing, via spliceosome
